Organism: Mus musculus
Source: Enrichr library MGI Mammalian Phenotype 2017
Set type: genes associated with a phenotype

Genes (32):
- Rassf2 (Ras association (RalGDS/AF-6) domain family member 2)
- Pth (parathyroid hormone)
- Mia3 (MIA SH3 domain ER export factor 3)
- Akr1a1 (aldo-keto reductase family 1, member A1)
- Runx2 (runt related transcription factor 2)
- Jam2 (junction adhesion molecule 2)
- Fos (Fos proto-oncogene, AP-1 transcription factor subunit)
- Lrp5 (low density lipoprotein receptor-related protein 5)
- Atf4 (activating transcription factor 4)
- Igf2 (insulin-like growth factor 2)
- Fzd9 (frizzled class receptor 9)
- Mmp2 (matrix metallopeptidase 2)
- Adipoq (adiponectin, C1Q and collagen domain containing)
- Pthlh (parathyroid hormone-like peptide)
- Scube2 (signal peptide, CUB domain, EGF-like 2)
- Itgb1bp1 (integrin beta 1 binding protein 1)
- Irs1 (insulin receptor substrate 1)
- Gnptab (N-acetylglucosamine-1-phosphate transferase, alpha and beta subunits)
- Il6st (interleukin 6 signal transducer)
- Cthrc1 (collagen triple helix repeat containing 1)
- Runx3 (runt related transcription factor 3)
- Slc30a5 (solute carrier family 30 (zinc transporter), member 5)
- Ihh (Indian hedgehog)
- Ibsp (integrin binding sialoprotein)
- Tgfb1 (transforming growth factor, beta 1)
- Atp6v1h (ATPase, H+ transporting, lysosomal V1 subunit H)
- Fgfr2 (fibroblast growth factor receptor 2)
- Fblim1 (filamin binding LIM protein 1)
- Crh (corticotropin releasing hormone)
- Kl (klotho)
- Bgn (biglycan)
- Esr1 (estrogen receptor 1 (alpha))

Gene set: MP:0004989 decreased osteoblast cell number
